Organism: Homo sapiens
Source: DSigDB
Evidence: PubChem bioassay activity

Targets (5):
- DIRAS1 (DIRAS family GTPase 1)
- NEK2 (NIMA related kinase 2)
- PAK4 (p21 (RAC1) activated kinase 4)
- PAK5 (p21 (RAC1) activated kinase 5)
- STK16 (serine/threonine kinase 16)

Compound: nu6102
